# Peroxisome Biogenesis Disorder, Complementation Group G

Organism: Homo sapiens
Source: DisGeNET, all sources
Class: Disease or Syndrome

Score below 0.1, mostly text-mined (9):
AGA FMR1 AFF2 GLS LDLR SLC22A5 TYR GGCT DOCK11

UMLS: C1864172
